Organism: Canis lupus familiaris
Source: Gene Ontology annotations
Aspect: biological process
Evidence codes: IBA biological aspect of ancestor; IEA electronic annotation

Genes annotated directly: involved in, IBA; IEA (4):
NIPBL, FANCB, RAD21L1, RAD21

GO term: replication-born double-strand break repair via sister chromatid exchange
The repair of a replication-born double-strand DNA break in which the DNA molecule is repaired using the homologous sequence of the sister chromatid which serves as a template to repair the breaks.
Identifier: GO:1990414
Synonyms: replication-born DSB repair by SCE
Parent terms: is a double-strand break repair via homologous recombination
